# hsa-miR-526a-5p

Organism: Homo sapiens
Source: DIANA-TarBase v9

Targets supported by PAR-CLIP (62):
- THOC2 (THO complex subunit 2)
- GPR149 (G protein-coupled receptor 149)
- HNRNPA2B1 (heterogeneous nuclear ribonucleoprotein A2/B1)
- TRAPPC2L (trafficking protein particle complex subunit 2L)
- INO80 (INO80 complex ATPase subunit)
- ZYG11B (zyg-11 family member B, cell cycle regulator)
- DTWD1 (DTW motif tRNA-uridine aminocarboxypropyltransferase 1)
- TGFBR1 (transforming growth factor beta receptor 1)
- MMS22L (MMS22 like, DNA repair protein)
- POLR1C (RNA polymerase I and III subunit C)
- SLC7A1 (solute carrier family 7 member 1)
- CWC22 (CWC22 spliceosome associated protein)
- EPHB1 (EPH receptor B1)
- TNRC6A (trinucleotide repeat containing adaptor 6A)
- LDHB (lactate dehydrogenase B)
- ABL1 (ABL proto-oncogene 1, non-receptor tyrosine kinase)
- GCN1 (GCN1 activator of EIF2AK4)
- LUC7L3 (LUC7 like 3 pre-mRNA splicing factor)
- SYNJ2 (synaptojanin 2)
- ZCCHC10 (zinc finger CCHC-type containing 10)
- RBM28 (RNA binding motif protein 28)
- OGA (O-GlcNAcase)
- NFYA (nuclear transcription factor Y subunit alpha)
- WAPL (WAPL cohesin release factor)
- NR1D2 (nuclear receptor subfamily 1 group D member 2)
- FYCO1 (FYVE and coiled-coil domain autophagy adaptor 1)
- AKT1 (AKT serine/threonine kinase 1)
- SLC39A14 (solute carrier family 39 member 14)
- HELZ (helicase with zinc finger)
- AFF4 (ALF transcription elongation factor 4)
- CREB1 (cAMP responsive element binding protein 1)
- DICER1 (dicer 1, ribonuclease III)
- MAGEA11 (MAGE family member A11)
- FRMD5 (FERM domain containing 5)
- PLSCR1 (phospholipid scramblase 1)
- RNF170 (ring finger protein 170)
- PIM2 (Pim-2 proto-oncogene, serine/threonine kinase)
- GAN (gigaxonin)
- OCRL (OCRL inositol polyphosphate-5-phosphatase)
- UBE2Z (ubiquitin conjugating enzyme E2 Z)
- C6orf62 (chromosome 6 open reading frame 62)
- ZNF518A (zinc finger protein 518A)
- GNAQ (G protein subunit alpha q)
- PRKDC (protein kinase, DNA-activated, catalytic subunit)
- RIF1 (replication timing regulatory factor 1)
- KCNE5 (potassium voltage-gated channel subfamily E regulatory subunit 5)
- SLC39A1 (solute carrier family 39 member 1)
- H4C9 (H4 clustered histone 9)
- MGST3 (microsomal glutathione S-transferase 3)
- QSOX2 (quiescin sulfhydryl oxidase 2)
- NCOA7 (nuclear receptor coactivator 7)
- PPP6R1 (protein phosphatase 6 regulatory subunit 1)
- CMC2 (C-X9-C motif containing 2)
- RALGPS1 (Ral GEF with PH domain and SH3 binding motif 1)
- JPH3 (junctophilin 3)
- TRIM71 (tripartite motif containing 71)
- KMT2D (lysine methyltransferase 2D)
- CYFIP2 (cytoplasmic FMR1 interacting protein 2)
- TFDP2 (transcription factor Dp-2)
- QSER1 (glutamine and serine rich 1)
- MAN1A2 (mannosidase alpha class 1A member 2)
- ELP4 (elongator acetyltransferase complex subunit 4)
